cyclin-dependent protein serine/threonine kinase regulator activity
Homo sapiens, Gene Ontology annotations

Modulates the activity of a cyclin-dependent protein serine/threonine kinase, enzymes of the protein kinase family that are regulated through association with cyclins and other proteins.

Identifier: GO:0016538
Parent terms: is a cyclin-dependent protein kinase regulator activity
Child terms with annotated genes: cyclin-dependent protein serine/threonine kinase inhibitor activity (13); cyclin-dependent protein serine/threonine kinase activator activity (17)
Aspect: molecular function
Evidence codes: IBA biological aspect of ancestor; IDA direct assay; IEA electronic annotation; TAS traceable author statement

Genes annotated directly (9):
- CCNL2 (cyclin L2): enables, IDA PMID:18216018; IDA (part of regulation of mRNA splicing, via spliceosome; has input CDK11B; directly positively regulates cyclin-dependent protein serine/threonine kinase activity) PMID:38059508; IEA; IBA
- CCNC (cyclin C): enables, IDA (part of regulation of transcription by RNA polymerase II; occurs in nucleus; has input CDK19; directly positively regulates protein serine/threonine kinase activity) PMID:25344755; IEA; IBA
- CCNL1 (cyclin L1): enables, IDA PMID:18216018; IEA; IBA
- CDK4 (cyclin dependent kinase 4): enables, TAS
- SAP30BP (SAP30 binding protein): enables, IDA (has input CDK11B; part of regulation of mRNA splicing, via spliceosome; occurs in nuclear speck) PMID:38059508; IDA (has input CDK11A; part of regulation of mRNA splicing, via spliceosome; occurs in nuclear speck) PMID:38059508
- CCNA2 (cyclin A2): enables, IDA PMID:1312467; IEA; IBA
- CCND1 (cyclin D1): enables, IBA; IEA
- CCNE1 (cyclin E1): enables, IBA; IEA
- CCNY (cyclin Y): enables, IDA PMID:19524571; IDA PMID:20059949

Genes annotated directly: enables, IEA (5):
- CCNK (cyclin K)
- CCNT1 (cyclin T1)
- CCNT2 (cyclin T2)
- CKS1B (CDC28 protein kinase regulatory subunit 1B)
- CKS2 (CDC28 protein kinase regulatory subunit 2)

Genes annotated directly: enables, IEA; IBA (4):
- CCNH (cyclin H)
- CCNB2 (cyclin B2)
- CCNB1 (cyclin B1)
- CCNQ (cyclin Q)

Genes annotated directly: enables, IBA (15):
CCNA1, CCNB3, CCND2, CCND3, CCNE2, CCNF, CCNG1, CCNG2, CCNI, CCNI2, CCNJ, CCNJL, CCNO, CCNP, CNPPD1

Further genes annotated to more specific terms (20):
ANKRD42 CASP3 CCNYL1 CCNYL1B CCNYL2 CCNYL3 CDK5R1 CDK5R2 CDKN1A CDKN1B CDKN1C CDKN2A CDKN2B CDKN2C CDKN2D HEXIM1 HEXIM2 INCA1 KAT2B MNAT1
